Organism: Rattus norvegicus (genes given as human orthologs)
Source: Harmonizome dataset MoTrPAC Rat Endurance Exercise Training
Set type: tissue sample
Association: gene-tissue sample association by differential expression of gene across tissue samples
Measurement: gene expression by RNA-seq

High expression (2):
PKLR, GNS

Low expression (3):
- MBOAT7 (membrane bound acylglycerophosphatidylinositol O-acyltransferase MBOAT7)
- SLC29A2 (solute carrier family 29 member 2)
- PDP1 (pyruvate dehydrogenase phosphatase catalytic subunit 1)

Gene set: t53-cortex_female_8w
rat tissue sample identified by [tissue]_[sex]_[age in weeks] (Molecular Transducers of Physical Activity Consortium)
